Organism: Homo sapiens
Source: Harmonizome dataset COMPARTMENTS Curated Protein Localization Evidence Scores 2025
Set type: cellular component
Association: protein-cellular component associations by integrating evidence from manual literature curation
Measurement: association by literature curation

Genes (6):
- RIPK1 (receptor interacting serine/threonine kinase 1)
- FADD (Fas associated via death domain)
- TICAM1 (TIR domain containing adaptor molecule 1)
- CFLAR (CASP8 and FADD like apoptosis regulator)
- CASP8 (caspase 8)
- CASP10 (caspase 10)

Gene list: Ripoptosome
A protein complex whose core components are the receptor-interacting serine/threonine-protein kinases RIPK1 and RIPK3 (also called RIP1 and RIP3). Formation of the ripoptosome can induce an extrinsic apoptotic signaling pathway or a necroptotic signaling pathway. The composition of this protein complex may depend on several factors including nature of the signal, cell type and more. (Gene Ontology, GO_0097342)
Link: http://amigo.geneontology.org/amigo/term/GO:0097342
